Gene set: Decreased nerve conduction velocity
Species: Homo sapiens
Database: Enrichr library DisGeNET
Set type: genes associated with a disease
Resource: https://www.disgenet.org

Genes (51):
ABHD12, AIFM1, ARHGEF10, ARSA, ATXN10, DNM2, ERCC3, ERCC6, ERCC8, FBN1, FIG4, GALC, GJB1, IGHMBP2, KIF1A, LTBP3, LYST, MATR3, MPZ, MT-CO1, MT-CO2, MT-CO3, MT-ND1, MT-ND4, MT-ND5,
MT-ND6, MT-TF, MT-TH, MT-TL1, MT-TQ, MT-TS1, MT-TS2, MT-TW, MTRR, NDRG1, NEFL, NEU1, PEX6, PNPT1, PRPS1, PSAP, RETREG1, SACS, SAMD9L, SBF1, SCN9A, SLC25A15, SOX10, SUCLA2, TNXB,
WNK1
